Curated Gene Ontology annotations of one organism
Evidence codes: EXP inferred from experiment; IDA direct assay

extracellular region (cellular component, GO:0005576)
- Q90WA1 (Kunitz-type serine protease inhibitor textilinin-1): located in, EXP PMID:10847427
- Q90WA0 (Kunitz-type serine protease inhibitor textilinin-2): located in, EXP PMID:10847427

venom-mediated blood coagulation (biological process, GO:0044469)
- Q90WA1: involved in, IDA PMID:19236611

serine-type endopeptidase inhibitor activity (molecular function, GO:0004867)
- Q90WA1: enables, IDA PMID:19236611

Organism: Pseudonaja textilis textilis
